# small intervertebral disk

Organism: Mus musculus
Source: Mouse Genome Informatics, Mammalian Phenotype annotations of single-gene genotypes

reduced size of the cartilaginous and gelatinous structure found between vertebrae

Genes whose perturbation gives this phenotype (3):
- Hvf: Hvf/Hvf<+> PMID:30283900
- Pt (pintail): Pt/Pt<+>; Pt/Pt
- Tbx18 (T-box18): Tbx18<tm1Akis>/Tbx18<tm1Akis> PMID:15155583; Tbx18<tm1.1Akis>/Tbx18<tm1.1Akis> PMID:15155583; Tbx18<tm1.1Mwmy>/Tbx18<tm1.1Mwmy> PMID:24016759

Further genes annotated to more specific terms (1):
Zeb1

Identifier: MP:0004682
Synonyms: small intervertebral disc
Parent terms: is a abnormal intervertebral disk morphology
Child terms with annotated genes: intervertebral disk hypoplasia (1)
